# GO0004930 g protein coupled receptor activity

Organism: Homo sapiens
Source: miEAA, miRWalk GO mature

microRNAs (74):
hsa-let-7a-5p hsa-let-7b-5p hsa-let-7c-5p hsa-let-7d-5p hsa-let-7e-5p hsa-let-7i-5p hsa-miR-1-3p hsa-miR-101-3p hsa-miR-103a-3p hsa-miR-106b-5p hsa-miR-10a-5p hsa-miR-10b-5p hsa-miR-124-3p hsa-miR-125b-5p hsa-miR-128-3p hsa-miR-1303 hsa-miR-132-3p hsa-miR-135b-5p hsa-miR-142-3p hsa-miR-145-5p hsa-miR-146a-5p hsa-miR-146b-5p hsa-miR-148a-3p hsa-miR-148b-3p hsa-miR-149-5p
hsa-miR-150-5p hsa-miR-16-5p hsa-miR-17-5p hsa-miR-181a-5p hsa-miR-183-5p hsa-miR-18a-3p hsa-miR-192-5p hsa-miR-196a-5p hsa-miR-199a-5p hsa-miR-19b-3p hsa-miR-200c-3p hsa-miR-204-5p hsa-miR-20a-5p hsa-miR-21-5p hsa-miR-215-5p hsa-miR-221-3p hsa-miR-224-5p hsa-miR-24-3p hsa-miR-25-3p hsa-miR-26b-5p hsa-miR-296-3p hsa-miR-30a-5p hsa-miR-30c-5p hsa-miR-30d-5p hsa-mir-31
hsa-miR-31-5p hsa-miR-320a-3p hsa-miR-320b hsa-miR-324-5p hsa-miR-326 hsa-miR-328-3p hsa-miR-331-3p hsa-miR-335-5p hsa-miR-338-3p hsa-miR-374b-5p hsa-miR-375-3p hsa-miR-455-3p hsa-miR-484 hsa-miR-615-3p hsa-miR-7-5p hsa-miR-744-3p hsa-miR-877-3p hsa-miR-92a-3p hsa-miR-92b-3p hsa-miR-93-3p hsa-miR-940 hsa-miR-96-5p hsa-miR-98-5p hsa-miR-99a-5p
